Organism: Danio rerio
Source: Alliance of Genome Resources disease annotations
Evidence codes: IEA electronic annotation

Associated genes (1):
- lrsam1 (leucine rich repeat and sterile alpha motif containing 1): implicated via orthology, IEA based on LRSAM1 (Hsa), Lrsam1 (Mmu)

Disease: Charcot-Marie-Tooth disease axonal type 2P
A Charcot-Marie-Tooth disease type 2 that has material basis in homozygous or heterozygous mutation in the LRSAM1 gene on chromosome 9q33.
Identifier: DOID:0110169
Synonyms: Charcot-Marie-Tooth disease, type 2G; Charcot-Marie-Tooth disease, type 2P; Charcot-Marie-Tooth neuropathy, type 2G; Charcot-Marie-Tooth neuropathy, type 2P; CMT 2G; CMT2G
Parent terms: is a Charcot-Marie-Tooth disease type 2; is a autosomal dominant disease; is a autosomal recessive disease
